# Arteriosclerotic cardiovascular disease, NOS

Organism: Homo sapiens
Source: Enrichr library DisGeNET
Set type: genes associated with a disease
Resource: https://www.disgenet.org

Genes (10):
- PPARA (peroxisome proliferator activated receptor alpha)
- CCL2 (C-C motif chemokine ligand 2)
- LPA (lipoprotein(a))
- ADIPOQ (adiponectin, C1Q and collagen domain containing)
- PCSK9 (proprotein convertase subtilisin/kexin type 9)
- CD36 (CD36 molecule (CD36 blood group))
- CCL22 (C-C motif chemokine ligand 22)
- NR1H3 (nuclear receptor subfamily 1 group H member 3)
- SORT1 (sortilin 1)
- MYLIP (myosin regulatory light chain interacting protein)
